# autosomal dominant nonsyndromic deafness 74

Organism: Homo sapiens
Source: Rat Genome Database disease ontology annotations
Evidence codes: IAGP association of genotype and phenotype

An autosomal dominant nonsyndromic deafness that has material basis in heterozygous mutation in the PDE1C gene on chromosome 7p14.3.

Genes annotated directly (1):
- PDE1C (phosphodiesterase 1C): IAGP from ClinVar; IAGP from OMIM; IAGP from ClinVar PMID:25741868; 1 more

Identifier: DOID:0112165
Synonyms: autosomal dominant deafness 74; DFNA74; HEARING LOSS, AUTOSOMAL DOMINANT 74
Parent terms: is a autosomal dominant nonsyndromic deafness
